Relations of Homo sapiens NEAT1 in curated interaction databases, through Pathway Commons

NEAT1 interacts with CHD4 (BioGRID) [PMID 29907651]; EGR1 (BioGRID) [PMID 35997641]; EZH2 (BioGRID) [PMID 30654703]; HNRNPH1 (BioGRID) [PMID 26760575]; NEDD4L (BioGRID) [PMID 32140098]; NONO (BioGRID) [PMID 21819346]; PINK1 (BioGRID) [PMID 32140098]; SFPQ (BioGRID) [PMID 32241891]; TRAF6 (BioGRID) [PMID 31920708]; TRIM25 (BioGRID) [PMID 29117863]; YAP1 (BioGRID) [PMID 31619268].